Organism: Drosophila melanogaster
Source: FlyEnrichr library GO Biological Process GeneRIF
Set type: genes linked to the term through PubMed papers that mention both

Genes (9):
bowl, C15, Dll, Eph, ey, hb, Poxn, rn, Sema1a

Gene set: antennal development (GO:0007469)
